Organism: Xenopus laevis
Source: Alliance of Genome Resources disease annotations
Evidence codes: IEA electronic annotation

Associated genes (4):
- aga.L (aspartylglucosaminidase L homeolog): implicated via orthology, IEA based on AGA (Hsa)
- aga.S (aspartylglucosaminidase S homeolog): implicated via orthology, IEA based on AGA (Hsa)
- clcn7.L (chloride channel, voltage-sensitive 7 L homeolog): implicated via orthology, IEA based on CLCN7 (Hsa)
- ctsa.L (cathepsin A L homeolog): implicated via orthology, IEA based on CTSA (Hsa)

Further genes annotated to more specific terms (214):
abcc2.L, abhd5.L, abhd5.S, ace.L, acer3.L, acer3.S, adipoq.L, adipoq.S, adipor2.L, adipor2.S, adra2a.L, adra2a.S, adrb2.L, adrb2.S, agt.L, agt.S, akt1.L, akt1.S, aldh2.L, aldh3a2.L, aldh3a2.S, alpl.L, alpl.S, apoa1.L, apoa1.S,
apoe.L, apoe.S, arrb2.L, arrb2.S, arsa.2.L, arsa.L, arsa.S, arsb.L, arsk.L, asah1.L, ccl5.L, ccl5.S, ccr2.L, ccr2.S, chit1.S, clcn6.L, cldn1.L, cldn1.S, cln3.L, cln5.L, cln6.L, cln6.S, cln8.L, cln8.S, coasy.L,
cpe.L, cpe.S, ctns.L, ctsd.S, ctsf.L, ctsk.L, ctsk.S, cxcl10.L, cxcl10.S, cyp2k4.4.L, cyp7a1.L, cyp7a1.S, dgat2.L, dgat2.S, fgfr1.L, fgfr1.S, fitm2.L, fitm2.S, foxo1.L, foxo1.S, galc.L, galns.L, ggt1.L, ggt1.S, gla.S,
glb1.L, gm2a.L, gm2a.S, gne.L, gne.S, gnptab.L, gnptab.S, gnptg.L, gns.L, gns.S, gpt.L, gpt.S, gpt2.L, gpt2.S, grn.L, gusb.L, gusb.S, hadha.L, hadha.S, hamp.L, hamp.S, hexb.L, hexb.S, hgsnat.L, htr2a.L,
htr2a.S, htr2b.L, htr2b.S, hyal1.L, ids.L, idua.L, igf1.L, igf1.S, il10.L, il10.S, il18.L, il18.S, il1b.L, il1b.S, il6.L, il6.S, ins.L, ins.S, irf5.L, irf5.S, krt18.3.L, krt18.3.S, krt18.L, krt18.S, lamp2.L,
lamp2.S, ldlr.L, ldlr.S, lep.L, lep.S, lepr.L, lepr.S, lipa.L, mal.L, mal.S, man2b1.L, manba.L, mcoln1.L, mcoln1.S, mfsd8.L, mthfr.L, mthfr.S, mttp.2.S, mttp.L, mttp.S, myo5b.L, myo5b.S, naga.L, naga.S, naglu.L,
neu1.L, ngf.L, ngf.S, npc1.L, npc2.L, npc2.S, nr1h4.L, nr1h4.S, nts.L, nts.S, pdgfc.L, pdgfc.S, pklr.L, pklr.S, pla2g7.L, pnpla3.L, pnpla3.S, ppara.L, ppara.S, ppargc1a.L, ppargc1a.S, ppt1.L, ppt1.S, prkcd.L, prkcd.S,
psap.L, psap.S, pten.L, pten.S, pycard.L, pycard.S, ripk3l.2.L, samm50.L, samm50.S, serpine1.L, serpine1.S, serpinf1.L, sgsh.L, sirt1.L, sirt1.S, slc17a5.L, slc17a5.S, smad10.L, smad10.S, smad4.L, smad4.S, smpd1.L, sod2.L, sod2.S, srebf1.L,
srebf1.S, sumf1.L, tg.L, tlr9.L, tnf.L, tnf.S, tpp1.L, ucp2.L, ucp2.S, vdr.L, vdr.S, vps33a.L, vps33a.S, vwf.L

Disease: lysosomal storage disease
An inherited metabolic disorder that involve an abnormal accumulation of substances inside the lysosome resulting from defects in lysosomal function.
Identifier: DOID:3211
Synonyms: disorder of lysosomal enzyme; inborn lysosomal enzyme disorder; lysosomal enzyme disorder; lysosomal enzyme disorders; lysosomal storage diseases; lysosomal storage metabolism disorder
Parent terms: is a inherited metabolic disorder
Child terms with annotated genes: Danon disease (2); aspartylglucosaminuria (2); pycnodysostosis (4); galactosialidosis (1); Schindler disease (2); cystinosis (1); mucopolysaccharidosis (17); beta-mannosidosis (1); Mannosidase Deficiency Diseases (2); Lysosomal Storage Diseases, Nervous System (43); lipid storage disease (183)
